BCAP29 (Homo sapiens): relations recorded in curated interaction databases

BCAP29 interacts with ARHGAP15 (BioGRID) [PMID 35271311]; ARHGEF17 (IntAct/BioGRID) [PMID 30021884]; ASPH (BioGRID) [PMID 33961781]; ATP5PO (BioGRID) [PMID 26344197]; BCAP31 (IntAct/BioGRID/HPRD) [PMID 12886015, 19342655, 30021884, 33961781, 35271311]; CALCOCO2 (IntAct/BioGRID) [PMID 28514442, 33961781]; COPE (BioGRID) [PMID 35271311]; COX4I1 (BioGRID) [PMID 26344197]; CREB3 (IntAct/BioGRID) [PMID 21516116]; DRD2 (IntAct/BioGRID) [PMID 28298427]; ELAVL1 (BioGRID) [PMID 19322201]; ELL (BioGRID) [PMID 35831314]; FMR1 (IntAct) [PMID 31413325]; HNRNPL (BioGRID) [PMID 28611215]; LMAN1 (BioGRID) [PMID 19342655]; LRRC59 (BioGRID) [PMID 34079125]; NACA2 (BioGRID) [PMID 26344197]; P4HB (BioGRID) [PMID 26344197]; PBXIP1 (BioGRID) [PMID 33961781]; PDXDC1 (HPRD) [PMID 11591653]; PGRMC1 (BioGRID) [PMID 35271311]; PHB1 (BioGRID) [PMID 26344197]; RAB2A (BioGRID) [PMID 26344197]; RNF4 (BioGRID) [PMID 29180619]; RPN1 (BioGRID) [PMID 26344197].
BCAP29 interacts with SAAL1 (BioGRID) [PMID 33961781]; SCN3B (IntAct/BioGRID) [PMID 28514442, 33961781]; SEC61B (BioGRID) [PMID 32788342, 34079125]; SERPINA5 (IntAct/BioGRID) [PMID 30021884]; SSR1 (BioGRID) [PMID 34079125]; TGOLN2 (BioGRID) [PMID 35696571]; TMT1A (BioGRID) [PMID 34079125]; TRIM67 (BioGRID) [PMID 36215168]; TTYH1 (BioGRID) [PMID 33961781]; VAPA (BioGRID) [PMID 34079125]; VDAC1 (BioGRID) [PMID 26344197]; ZNF197 (IntAct/BioGRID) [PMID 30021884].